Disease: intellectual developmental disorder, X-linked 91
Species: Homo sapiens
Database: GenCC gene-disease validity submissions
Identifier: MONDO:0010363

Genes (1):
- ZDHHC15 (zDHHC palmitoyltransferase 15): limited (unknown, Labcorp Genetics (formerly Invitae)) PMID:34345675; limited (x-linked, G2P) PMID:15915161; limited (x-linked, PanelApp Australia) PMID:34345675
